Relations of Homo sapiens HSF2 in MSigDB transcription factor motif sets, through Pathway Commons

HSF2 controls expression of AAMP; ABCC5; ABHD3; ACOT7; ACTN2; ADAMTS2; ALKBH6; ARL4C; ARL6IP6; ASCL4; ATP6V1A; ATXN1; BCAP31; BCL6; BCL9; BICRA; BNC2; BPIFB1; C12orf50; C1QTNF7; CACNA1D; CACNA2D2; CAMKV; CASQ2; CBFA2T3.
HSF2 controls expression of CCT3; CCT4; CCT8; CDK5R1; CHORDC1; CHST2; CISH; CLASRP; CLDN2; CLEC4D; CMTM4; CNTF; COL13A1; COL16A1; CREM; CRISP1; CRYAB; CSRNP3; CYLD; DAZ2; DAZL; DDX17; DERL1; DMD; DMRT1.
HSF2 controls expression of DMRTB1; DNAJB1; DNAJB5; DND1; DUSP1; DYNC1I2; E2F3; EEFSEC; EFNB3; EGF; EGR3; EIF4A2; EIF4G2; EIF5; ELAVL4; ELOVL5; ENPP2; EVA1C; EWSR1; FANCL; FBXW4; FGF5; FHL1; FKBP4; FLNC.
HSF2 controls expression of FLT4; FNDC9; FOS; FOXR1; FSCB; FSTL3; GABRB1; GAD1; GDPD3; GIGYF1; GIMAP4; GIPC2; GNRHR2; GOT1L1; GPBP1; GPRASP2; GREB1; GRIK1; GRM1; GTF2I; HERC4; HEXIM1; HIKESHI; HIPK1; HIVEP2.
HSF2 controls expression of HLA-B; HNRNPA2B1; HOXB8; HS3ST4; HS6ST3; HSPA1A; HSPA1B; HSPA1L; HSPA8; HSPB2; HSPB8; HSPD1; HSPH1; HTN1; IGFBP5; IL10; IL1RAPL1; IL2; IRF2BPL; ITGA8; IZUMO1; JARID2; JUN; KCNK9; KCNQ1.
HSF2 controls expression of KDM3A; KNTC1; KRIT1; KRT85; KRTAP19-6; KTN1; LAMTOR3; LAP3; LHFPL2; LINC00114; LINC01106; LMOD1; LRRC8B; MAP2; MAPK14; MAPK1IP1L; MARCHF1; MARCHF10; MAT2A; MBD6; MBNL2; ME1; MED12; MEF2C; MMP19.
HSF2 controls expression of MOBP; MORF4L2; MYOCD; NAA30; NAA50; NANS; NEK6; NFAM1; NFATC3; NFATC4; NFKBID; NKX2-1; NNAT; NOL4; NR2C2; NR2F1; NT5C3A; NUFIP2; ONECUT2; OPRD1; OTP; OTX1; OTX2; PACSIN3; PCDH10.
HSF2 controls expression of PCDH7; PDE6D; PDGFB; PDLIM5; PEX11B; PIP5K1A; PIP5K1P1; PLA2G4D; PLEC; PLOD1; PNKD; PNMA1; POLD4; POU4F3; PPID; PPT2; PRKAG1; PTGES3; RAB30; RAB6B; RALGDS; RASGRP2; RBPMS; RFX4; RGS8.
HSF2 controls expression of RHBDD3; RIMS2; RNF144B; RPH3AL; SEM1; SERPINH1; SETD2; SHANK1; SHC3; SIX4; SLC25A41; SLC5A7; SMAD1; SMYD1; SPIN1; SPO11; SPTB; SREBF2; SRP54; SRSF1; SSBP3; ST13; STAG2; STC1; STIM2.
HSF2 controls expression of TAB2; TBX5; TFAP2D; TGIF1; TJAP1; TMEM243; TMEM71; TOMM40L; TPM2; TRDN; TRERF1; TREX2; TRIB1; TRIM8; TSACC; TSPAN31; TSPAN6; TSSK3; TXLNGY; TYR; UBE2E2; UMODL1; VASH1; VIS1; WRN.
HSF2 controls expression of YWHAG; ZBTB20; ZC3H11A; ZNF212; ZNF777.
HSF2 has its expression controlled by FOXA1; FOXF2; FOXJ1; FOXJ2; LEF1; MEF2A; PITX2.